Gene set: Facial Asymmetry
Species: Homo sapiens
Database: Harmonizome dataset HuGE Navigator Gene-Phenotype Associations
Description: An abnormal difference between the left and right sides of the face. (Human Phenotype Ontology, HP_0000324)
Set type: phenotype
Association: gene-phenotype associations by automated GWAS curation
Measurement: genetic association by text-mining

Genes (15):
MSX1, ARHGAP29, PITX2, ISL1, ABCA4, TGFB3, LEFTY2, FOXE1, LEFTY1, OPHN1, IRF6, ADH1B, SNAI1, MAFB, PAX7
